microRNA set: CCUGCGU
Species: Sus scrofa
Database: miEAA, miRBase Seed family mature

microRNAs (1):
- ssc-miR-10384
